vacuolar acidification
Bos taurus, Gene Ontology annotations

Any process that reduces the pH of the vacuole, corresponding to an increase in hydrogen ion concentration.

Identifier: GO:0007035
Parent terms: is a intracellular pH reduction
Child terms with annotated genes: lysosomal lumen acidification (8)
Aspect: biological process
Evidence codes: IBA biological aspect of ancestor

Genes annotated directly: involved in, IBA (9):
VMA22, ATP6V1D, ATP6V0D2, ATP6V0A4, ATP6V0A1, ATP6V0D1, ATP6V0A2, ATP6V1B1, ATP6V1B2

Further genes annotated to more specific terms (7):
ATP6AP2, ATP6V1H, CLN5, GRN, LAMP1, PPT1, TMEM9
